Organism: Homo sapiens
Source: Harmonizome dataset CCLE Cell Line Gene Mutation Profiles
Set type: cell line
Association: gene-cell line associations by mutation of gene in cell line
Measurement: gene mutation by hybrid capture sequencing

Genes (79):
- CSF1R (colony stimulating factor 1 receptor)
- FN1 (fibronectin 1)
- CEP43 (centrosomal protein 43)
- PMS1 (PMS1 homolog 1, mismatch repair system component)
- TRPM7 (transient receptor potential cation channel subfamily M member 7)
- NIPBL (NIPBL cohesin loading factor)
- MLLT6 (MLLT6, PHD finger containing)
- PML (PML nuclear body scaffold)
- MAP3K11 (mitogen-activated protein kinase kinase kinase 11)
- PRKAA2 (protein kinase AMP-activated catalytic subunit alpha 2)
- TRPS1 (transcriptional repressor GATA binding 1)
- COL3A1 (collagen type III alpha 1 chain)
- TP53 (tumor protein p53)
- CXCL12 (C-X-C motif chemokine ligand 12)
- MAF (MAF bZIP transcription factor)
- NCAM1 (neural cell adhesion molecule 1)
- MSH3 (mutS homolog 3)
- PAX3 (paired box 3)
- ADAM17 (ADAM metallopeptidase domain 17)
- ADAM28 (ADAM metallopeptidase domain 28)
- ADGRG4 (adhesion G protein-coupled receptor G4)
- FLI1 (Fli-1 proto-oncogene, ETS transcription factor)
- CACNB2 (calcium voltage-gated channel auxiliary subunit beta 2)
- DAB1 (DAB adaptor protein 1)
- GLI2 (GLI family zinc finger 2)
- FGFR3 (fibroblast growth factor receptor 3)
- RAB15 (RAB15, member RAS oncogene family)
- ARID1A (AT-rich interaction domain 1A)
- MAST2 (microtubule associated serine/threonine kinase 2)
- ILK (integrin linked kinase)
- NFIA (nuclear factor I A)
- AXL (AXL receptor tyrosine kinase)
- NEK3 (NIMA related kinase 3)
- STAT1 (signal transducer and activator of transcription 1)
- PARP9 (poly(ADP-ribose) polymerase family member 9)
- AKT1 (AKT serine/threonine kinase 1)
- TTN (titin)
- ACACA (acetyl-CoA carboxylase alpha)
- RPS6KB1 (ribosomal protein S6 kinase B1)
- NTSR1 (neurotensin receptor 1)
- MAML3 (mastermind like transcriptional coactivator 3)
- ADGRB3 (adhesion G protein-coupled receptor B3)
- CSMD3 (CUB and Sushi multiple domains 3)
- KLK7 (kallikrein related peptidase 7)
- STK31 (serine/threonine kinase 31)
- FOXP1 (forkhead box P1)
- COQ8A (coenzyme Q8A)
- DACH1 (dachshund family transcription factor 1)
- HNF1B (HNF1 homeobox B)
- MAP3K14 (mitogen-activated protein kinase kinase kinase 14)
- INHBA (inhibin subunit beta A)
- HDAC8 (histone deacetylase 8)
- MAPKAPK3 (MAPK activated protein kinase 3)
- MAPK14 (mitogen-activated protein kinase 14)
- MSH2 (mutS homolog 2)
- DYRK1A (dual specificity tyrosine phosphorylation regulated kinase 1A)
- ROS1 (ROS proto-oncogene 1, receptor tyrosine kinase)
- EDN1 (endothelin 1)
- NPM1 (nucleophosmin 1)
- HGF (hepatocyte growth factor)
- FMO4 (flavin containing dimethylaniline monoxygenase 4)
- ALPK1 (alpha kinase 1)
- NUDT11 (nudix hydrolase 11)
- MAPKBP1 (mitogen-activated protein kinase binding protein 1)
- SULF1 (sulfatase 1)
- PRKDC (protein kinase, DNA-activated, catalytic subunit)
- GRIA3 (glutamate ionotropic receptor AMPA type subunit 3)
- HIF1A (hypoxia inducible factor 1 subunit alpha)
- NCOA4 (nuclear receptor coactivator 4)
- VEGFC (vascular endothelial growth factor C)
- BMP4 (bone morphogenetic protein 4)
- INPP4B (inositol polyphosphate-4-phosphatase type II B)
- ETV1 (ETS variant transcription factor 1)
- CHD1 (chromodomain helicase DNA binding protein 1)
- CLTCL1 (clathrin heavy chain like 1)
- COL14A1 (collagen type XIV alpha 1 chain)
- GUCY2C (guanylate cyclase 2C)
- AKAP9 (A-kinase anchoring protein 9)
- PHKG1 (phosphorylase kinase catalytic subunit gamma 1)

Gene set: DMS114
